Set: Spleen_CT1_Innate Lymphoid Cell
Species: Homo sapiens
Database: Harmonizome dataset HuBMAP ASCT+B Augmented with RNA-seq Coexpression
Set type: cell type
Association: gene-cell type associations from curated genetic association studies
Measurement: association by various assays and literature curation

Genes (7):
AHR, CD96, ID2, IL7R, KIT, KLRB1, RORC
